FGFR3 (fibroblast growth factor receptor 3)
Homo sapiens, PTMsigDB

Category: kinase substrate sites from in vitro kinase-to-phosphosite screens

Substrates and sites (26):
- CAST (calpastatin): Y701
- CCDC50 (coiled-coil domain containing 50): Y145
- CLINT1 (clathrin interactor 1): Y159
- EIF4B (eukaryotic translation initiation factor 4B): Y316
- GAB1 (GRB2 associated binding protein 1): Y657
- H2BC21 (H2B clustered histone 21): Y38
- HNRNPA2B1 (heterogeneous nuclear ribonucleoprotein A2/B1): Y131
- HSPE1 (heat shock protein family E (Hsp10) member 1): Y76
- IK (IK cytokine): Y114
- IRS2 (insulin receptor substrate 2): Y919; Y632
- KRI1 (KRI1 homolog): Y227
- MCM5 (minichromosome maintenance complex component 5): Y11
- NELFE (negative elongation factor complex member E): Y367
- NUFIP1 (nuclear FMR1 interacting protein 1): Y247
- OTUD4 (OTU deubiquitinase 4): Y373
- PAF1 (PAF1 component of Paf1/RNA polymerase II complex): Y136
- PARD3 (par-3 family cell polarity regulator): Y1043
- PAWR (pro-apoptotic WT1 regulator): Y177
- PDLIM5 (PDZ and LIM domain 5): Y144; Y148
- RBM3 (RNA binding motif protein 3): Y117; Y118
- SEC16A (SEC16 homolog A, endoplasmic reticulum export factor): Y2015
- SNRNP70 (small nuclear ribonucleoprotein U1 subunit 70): Y146
- SRP14 (signal recognition particle 14): Y27
- SRRM2 (serine/arginine repetitive matrix 2): Y1049
- SUGT1 (SGT1 assembly cochaperone of MIS12 kinetochore complex): Y245; Y251
- TJP1 (tight junction protein 1): Y1111
